sleep disorder
Caenorhabditis elegans, Alliance of Genome Resources disease annotations

A disease of mental health that involves disruption of sleep patterns.

Identifier: DOID:535
Synonyms: long sleeper syndrome; non-organic sleep disorder; sleep disorders; Sleep Related Neurogenic Tachypnea; Sleep Wake Disorder; sleep wake disorders
Parent terms: is a disease of mental health; is a Neurologic Manifestations
Child terms with annotated genes: advanced sleep phase syndrome (4); bruxism (1); Dyssomnias (64); Parasomnias (25)
Evidence codes: IEA electronic annotation

Associated genes (13):
- eef-2 (Elongation factor 2): marker via orthology, IEA based on Eef2 (Rno)
- dlat-1 (Dihydrolipoyllysine-residue acetyltransferase component of pyruvate dehydrogenase complex, mitochondrial): marker via orthology, IEA based on Dlat (Rno)
- cpi-1 (Cystatin cpi-1): marker via orthology, IEA based on Cst3 (Rno)
- aptf-1 (Transcription factor aptf-1): implicated via orthology, IEA based on TfAP-2 (Dme)
- daf-2 (Insulin-like receptor subunit beta;Protein kinase domain-containing protein;receptor protein-tyrosine kinase): implicated via orthology, IEA based on InR (Dme)
- nmr-2 (Ionotropic glutamate receptor C-terminal domain-containing protein;PBPe domain-containing protein): marker via orthology, IEA based on Grin2b (Rno)
- sek-6 (mitogen-activated protein kinase kinase): marker via orthology, IEA based on Map2k4 (Rno)
- glb-13 (Globin-related protein glb-13): marker via orthology, IEA based on Ngb (Rno)
- mkk-4 (MAP kinase kinase mkk-4): marker via orthology, IEA based on Map2k4 (Rno)
- cpi-2 (Cystatin cpi-2): marker via orthology, IEA based on Cst3 (Rno)
- gsr-1 (Glutathione reductase, mitochondrial): marker via orthology, IEA based on Gsr (Rno)
- glb-7 (Globin domain-containing protein): marker via orthology, IEA based on Ngb (Rno)
- dop-1 (Dopamine receptor 1): marker via orthology, IEA based on Drd1 (Rno)

Further genes annotated to more specific terms (82):
- glb-14 (Globin domain-containing protein)
- Y46B2A.3 (Fibrinogen C-terminal domain-containing protein)
- C06E8.5 (Lipid-binding serum glycoprotein C-terminal domain-containing protein)
- acr-8 (AcetylCholine Receptor)
- apl-1 (Amyloid-beta-like protein)
- daf-12 (Nuclear hormone receptor HR3;Nuclear hormone receptor family member daf-12)
- glc-2 (Glutamate-gated chloride channel subunit beta)
- pgp-2 (ABC-type xenobiotic transporter)
- dop-2 (Dopamine receptor 2)
- lgc-57 (Glycine receptor subunit beta-type 4)
- pgp-8 (P-GlycoProtein related)
- mod-5 (Transporter)
- pgp-3 (Multidrug resistance protein pgp-3)
- srp-2 (Serpin domain-containing protein)
- ckb-1 (Choline kinase B1)
- npr-14 (G-protein coupled receptors family 1 profile domain-containing protein)
- cnp-2 (Calcineurin-interacting protein 2)
- pgp-14 (P-glycoprotein 14)
- nhx-6 (Sodium/hydrogen exchanger)
- lgc-51 (Ligand-Gated ion Channel)
- smf-3 (NRAMP-like transporter smf-3)
- tkr-2 (G-protein coupled receptors family 1 profile domain-containing protein)
- pgp-1 (Multidrug resistance protein pgp-1)
- ador-1 (G-protein coupled receptors family 1 profile domain-containing protein)
- nonu-1 (Smr domain-containing protein)
- nhr-48 (Nuclear hormone receptor family member nhr-48;Nuclear receptor domain-containing protein)
- C32B5.7 (Peptidase C1A papain C-terminal domain-containing protein)
- nhx-9 (putative Na(+)/H(+) antiporter nhx-9)
- pgp-5 (P-GlycoProtein related)
- avr-15 (Ig-like domain-containing protein;Neurotransmitter-gated ion-channel transmembrane domain-containing protein)
- lgc-39 (Ligand-Gated ion Channel)
- glc-3 (Ig-like domain-containing protein)
- kin-19 (Casein kinase I isoform alpha)
- lin-42 (PAS domain-containing protein;Period protein homolog lin-42)
- lgc-52 (Ligand-gated ion channel 50)
- glc-1 (Glutamate-gated chloride channel alpha)
- unc-63 (Acetylcholine receptor subunit alpha-type unc-63)
- tbp-1 (TATA-box-binding protein)
- ceh-63 (Homeobox protein ceh-63)
- lgc-58 (Ligand-Gated ion Channel)
- glc-4 (Glutamate-gated ChLoride channel)
- lgc-41 (Ligand-Gated ion Channel)
- glb-34 (Globin domain-containing protein)
- lgc-42 (Ligand-Gated ion Channel)
- smf-1 (NRAMP-like transporter smf-1)
- srp-8 (Serpin domain-containing protein)
- tph-1 (Biopterin-dependent aromatic amino acid hydroxylase family profile domain-containing protein)
- pgp-4 (P-GlycoProtein related)
- pgp-12 (P-GlycoProtein related)
- tdp-1 (Tar DNA-binding protein homolog 1)
- avr-14 (Ig-like domain-containing protein;Neurotransmitter-gated ion-channel ligand-binding domain-containing protein)
- cka-2 (Choline kinase A2)
- ckb-4 (Choline/ethanolamine kinase)
- ser-1 (G-protein coupled receptors family 1 profile domain-containing protein)
- kin-20 (Casein kinase I isoform delta)
- dbl-1 (Protein dbl-1)
- ptp-3 (Tyrosine-protein phosphatase Lar-like;protein-tyrosine-phosphatase)
- C05C9.1 (BPI2 domain-containing protein)
- C55C3.1 (BPI2 domain-containing protein)
- nhx-3 (putative Na(+)/H(+) antiporter nhx-3)
- paf-2 (Platelet-activating factor acetylhydrolase homolog 2)
- tig-2 (TGF-beta family profile domain-containing protein)
- pgp-6 (P-GlycoProtein related)
- ceh-17 (Homeobox protein ceh-17)
- lgc-55 (Ligand-Gated ion Channel)
- paf-1 (1-alkyl-2-acetylglycerophosphocholine esterase)
- F01G10.10 (BPI2 domain-containing protein)
- pgp-7 (P-GlycoProtein related)
- acn-1 (Inactive angiotensin-converting enzyme-related protein)
- nhx-2 (Na(+)/H(+) exchanger protein 2)
- ckb-3 (Putative choline kinase B3)
- K03B8.6 (uncharacterized protein)
- cka-1 (Choline/ethanolamine kinase)
- T19C3.5 (LBP/BPI/CETP family protein)
- atx-3 (Ataxin-3 homolog)
- smf-2 (NRAMP-like transporter smf-2)
- unc-38 (Acetylcholine receptor subunit alpha-type unc-38)
- pgp-9 (P-GlycoProtein related)
- tim-1 (Protein timeless homolog)
- ckb-2 (Choline kinase B2)
- unc-62 (Homeobox protein unc-62)
- hpo-9 (BTB/POZ domain-containing protein 9)
